Organism: Mus musculus
Source: miEAA, GO Annotations mature

microRNAs (1):
- mmu-miR-21a-5p

microRNA set: embryo implantation (GO:0007566)
